# regulation of calcium ion transmembrane transport

Organism: Mus musculus
Source: miEAA, miRPathDB GO Biological process mature

microRNAs (3):
mmu-miR-1912-3p mmu-miR-151-5p mmu-miR-16-5p
